Organism: Rattus norvegicus
Source: Rat Genome Database disease ontology annotations
Evidence codes: ISO sequence orthology

Genes annotated directly (1):
- Hlcs: ISO from CTD; ISO from OMIM; ISO from ClinVar PMID:10068510; 1 more

Disease: holocarboxylase synthetase deficiency
A multiple carboxylase deficiency that involves a deficiency in holocarboxylase synthetase.
Identifier: DOID:859
Synonyms: biotin-(propionyl-CoA-carboxylase) ligase deficiency; Early Onset Biotin Responsive Multiple Carboxylase Deficiency; Early Onset Combined Carboxylase Deficiency; HLCS Deficiencies; HLCS Deficiency; Holocarboxylase Synthetase Deficiencies
Parent terms: is a multiple carboxylase deficiency
